Gene list: TE-9
Species: Homo sapiens
Database: Harmonizome dataset COSMIC Cell Line Gene Mutation Profiles
Description: A immortal human esophagus-derived cell line cell that has the characteristics: Human esophageal squamous cell carcinoma (poorly differentiated) cell line. Not transplantable to nude mouse. TKG0260 (Deposited from Tohoku Univ.). (Cell Line Ontology, CLO_0051379)
Set type: cell line
Association: gene-cell line associations by mutation of gene in cell line
Measurement: gene mutation by data aggregation

Genes (862):
LCE2B XIRP2 HHLA2 DNAJC25 RELN ABCC10 SNURF WNK1 RIPK1 FOXJ3 NLRP14 SP2 TBC1D20 SLC25A34 OBSCN SLC22A9 AMBN ZNF729 COL11A2 PKP3 UROD TGM5 FAM171A1 IGFN1 DISP2
TBC1D3 MAP7D1 ALMS1 KIAA1755 SLC30A5 SLU7 CCDC88C ZNF98 PLCB1 CDYL DUSP5 ABHD1 PPOX DPYD ZNF410 EPHA10 PIM1 KCNB1 CD300LD CHRNA6 EPHA7 TMEM119 CPSF3 HERC1 VCAN
ZNF708 TTN ATM PHC3 CDC27 STMN3 PGLYRP3 ACO1 STC1 CFAP65 SPATS2L OR6N2 LPIN1 D2HGDH DSCAM ZNF76 NCF4 PTPRB RP1 CMA1 ADCY5 ATP2A3 ACAP1 PARP4 USH2A
SLC1A1 PML HIPK3 MUC2 PNMA2 SRPK2 PNPLA8 CES1 TMPRSS11A SHF C1RL UTP20 DCP1B GUF1 PCDHGA7 ZKSCAN1 OR52M1 ALOX15B PI4KA CCDC88B STAB2 SYNE2 ASTN1 CDC14A DNAH9
PHF2 NSUN3 ATRX KAT14 PTPRM CNTNAP2 CBLL1 LRRTM1 ACTR3 FRS3 ZNF407 GPAT2 TNR FMN2 KIF11 SMC3 ENTHD1 AMDHD1 SETD7 FOLR3 OR4C46 BIN1 ABCA3 SFRP4 NUTM2B
HLA-C TNIK LRP2 SIGLEC1 PPP4R4 AK9 INTU SLC38A8 HS2ST1 CCPG1 OVGP1 ATR PLD1 DYNC1I1 SERINC4 ALKBH2 UNK CAPN8 NEB TRPM1 MUC4 PNP CACNA1D PALM3 CLSTN2
CLSTN1 ATAD5 KDM3B CLCN1 DNAJC13 NRG3 APP KCNT1 RNASE1 VSIG8 SEH1L ZNF33A ERP27 SNCAIP ALDH7A1 UBA6 G6PD TFCP2 N4BP1 APOBEC4 OR5AP2 TAAR6 CNTNAP4 PGAP6 TTC24
ERBB3 GJA8 RNFT2 NWD1 IGSF8 ZNF317 FAM107B GIPR BSG CANX DTX2 DIP2B MVP ZNF93 CDH10 NDN SHROOM3 PLD4 ALG1 HPN PROCR EPB41 SEMA6B AGPAT5 MTA2
TMPRSS12 CD163 PRKDC RAB3IP CECR2 GPBAR1 SDHD CCDC30 ARID4A ZNF773 MUC21 LPGAT1 SLC16A9 MYC AHNAK2 PDZD2 CFAP57 VPS52 PDE4DIP PSMB6 IL36R CABLES2 RNF128 KCNC4 HEBP1
COX6A1P2 NCOA1 KIF21A OS9 HLA-A SYTL3 NPY5R FOLR1 DYNC1H1 MRPL40 EYS UGT1A9 EPHB4 SLA MEF2A KLHDC7A CPNE1 MITD1 IL12RB2 PTPN9 TMEM47 GLRB ZCWPW1 UNC79 PRKCH
HGS CDH3 CYRIB FKBP10 DAW1 ZNF79 TUB SPATA21 HS6ST1 BCAT2 CXXC5 CCDC102B LOXL3 CACNA1F WDR90 ANKRD20A4P PDCD2 OR51F2 CNTNAP3 MTMR12 ST18 FRZB SCN4A NELL2 RPLP1
PCLO ADAM29 IMPG2 NEURL4 RBM28 DHX29 DPP10 SPC25 BIRC6 MAGEB16 PARN TMBIM6 LAMA5 SPEF2 SETD2 IBTK OTX2 COQ8A ADAMTS14 ZNF528 CTAGE9 ZNF816 ESYT1 NR2E1 CSMD3
USP37 TCHHL1 HTR1B SUPT6H EPHB6 BRCA2 GABRG1 MSH4 PPIP5K2 TAS2R31 AFF3 COL1A2 MYLK2 HEMGN CLCA4 MALT1 ISG20L2 ATXN7L2 NLRP9 CDC50B A4GNT ETAA1 PDE11A TP53TG1 AXIN1
MUC16 APEX2 COL1A1 KRABD3 SUPT16H SSTR2 CSMD1 CNOT12 MIA2 OR56A4 PCSK1 MUC5B IL2RG EIF5B EIF4A2 GGTLC2 STIL KISS1R LMTK3 UAP1L1 RBM4 DNAAF10 AMZ1 ZNF10 FHL3
RPL3L DUSP16 PAFAH2 MYH2 FLI1 ADCY8 ATP6V1A FAM20C DNAH5 POU6F2 CYRIA ZNF134 UBQLN4 TRIM21 BATF3 EIF4A1 KMT2C ATP2C2 SLC38A1 DDX46 MRPL14 TP53BP1 SRR GIT1 DCAF6
OGDHL ANKRD20A1 FBXO41 CTBP2 TOP3B CNKSR1 SEMA4F USP6 RLBP1 FAM184A MIB2 ZKSCAN7 SERPINA5 NUDT12 TEX15 GUCY2F SHCBP1L POLQ PUF60 PSG11 CCT8 CDH26 OXA1L HTR7 RRP7A
FLG2 DNAH17 FSCB DDX12P EXO1 KLRC4 POU3F4 ARHGEF11 CACNA1I LRRK1 STX4 HMGB2 KRTAP19-3 TEP1 MAOB SKIC8 ADPGK PTPRF C3 PDE1C PEX5L EXOC6B ZNF286A RNF144B UTP4
ADGB STXBP5 TNS1 MYH6 ANKRD30B FANCI POTEJ PKD1L3 CYB5R1 SPTB SCN7A HIRA OR1L6 EML3 OR2T10 CDKL2 KCND2 ASPM ESCO2 AP2A2 GABRA6 ZSCAN29 CRYBG2 PEG3 DQX1
SEPTIN10 KIF16B UCKL1 LAPTM5 VSIG10 GIPC3 C3AR1 DPH7 AKAP13 PCNX1 TACC2 TJP2 RNF123 ANO2 IRF2BPL E2F5 TBL2 CPXM2 ZNF17 CHD1L GSK3A TRIB3 MYH7B BCLAF1 FREM3
CUL5 IGSF9 ZNF492 COL22A1 STK36 ZAP70 EYA2 ARHGAP40 UNC45A PLEKHA8 SIK3 ANO4 AMY2B FAT2 SYT4 ARHGAP42 ATG2A SECISBP2 KMT2D FAM3A RBM43 ABCB9 GSTA1 HNRNPK ZSCAN9
ZMYM1 PRRT2 TPH1 NVL UBR4 ZBTB46 RNASEH2B MAP3K9 UCMA GABRA1 PELP1 COL3A1 ASB14 REN COL9A2 NIPAL1 RBAK ZNF273 MUC17 JADE2 SEMA4G CGAS DDR2 RNF111 PSAP
MSH6 GNAQ KDM5B OR14K1 CD69 FAM111B PPP2R5A ZBTB40 UNC5A RARS2 ABCA7 ZNF701 HOOK1 KDM1B CPSF6 MDGA1 LAMA1 PNKP VPS13C FNIP1 FMO6P PSTK DIPK1B ADGRV1 TAP1
IGSF6 SMG8 PTCH2 NMUR2 NELL1 PLEC SRRT KDM2A MOB1B KIF27 TMEM17 NME8 PMEL SEMA3A CHEK2 TNK1 ARMC5 HSPA1L FADS2 MAD1L1 CDHR3 WDR81 MET MDGA2 PLA2G15
NPHP3 FBXL19 MAP9 GZMM ZNF23 SLC2A1 PIP5K1B INTS6 NKAPL PLVAP NUFIP2 OR51Q1 RTN1 CRIP1 TMEM132D DUS4L SDS POLR1B CDC42BPA L3MBTL1 DCAF12L1 TCOF1 SI PHYHD1 SCYL2
CNGA1 CLEC4F IGHMBP2 SLC16A1 CENPO CEP192 MIOX MATK CAPZA1 ABCA9 PLCL2 TP53 HELZ2 FGFR4 PCDHB3 OR10V1 MYO18B CASD1 P2RX3 MUC3B ABCG5 DUS1L ABHD16B CEP170 CTIF
CST9L TOGARAM1 KLF11 RUVBL1 ZFP28 TEX38 ITGA8 MLIP AFTPH FRAS1 FOXD4 TLR4 ZNF280B SNRNP40 RPS12 ACTR6 LARP4 FOXJ2 MIA3 IL16 TDRD10 SNX29 SACS SLC24A2 SCN1A
MUC5AC IPO4 SLX4 PLEKHG6 SCAI ELN XDH RAET1G PHF14 SCEL NAV2 TBX3 RASAL2 ST8SIA1 ATP12A TAS2R38 ZMYM6 METTL6 SYNE1 NECAP1 PITRM1 KIF4B ADGRA1 ANKAR UNC13C
GNAO1 KCNA5 PCNT LALBA TLL2 P4HB FASTKD1 SPATA6 FAM20A ZFYVE27 EVC2 LINGO1 WDR62 CPNE4 ZNF571 B3GNT2 TBCK RILP USP35 FBXO7 NR6A1 GTPBP3 AHNAK BNIP2 TLL1
USP19 BAZ2A DUOX2 PRPH2 BCL11A FSBP FAM186B GGH ST6GALNAC3 MS4A5 PRR12 ARHGAP18 CIP2A PSTPIP1 ADAMTS12 PRAMEF4 CYP26A1 CYP2A7 CDH17 BCL3 TRIM48 SMARCB1 DNAH10 PKN3 PWWP3B
TBC1D17 DNAH11 ARHGAP15 ADAMTS15 CFAP52 GCNT2P1 TNK2 BSN UBR1 SYT15 ATP2C1 RGL2 LRCH4 WDR33 OVCH2 PCSK5 TNN SDCCAG8 DBT CNTN3 LPIN2 SF3B3 EML5 SRRM2 CHM
F2 SEC14L6 ADORA2A CAMSAP1 OR3A1 DDHD1 PLCB3 ZNF556 PARD3 STOX2 RACK1 ZNF536 ABCA8 DCBLD1 HMCN1 PAMR1 DCST2 PKHD1 NUP155 GPR17 RB1 ZFP42 HBS1L KBTBD7 FAM221B
GABRG3 DLGAP4 LTBP1 MCM7 IQGAP3 FUT8 TTC21A NHSL1 OR4D9 MAST1 EHHADH RTN3 POP1 CTCFL KCTD18 RREB1 TTC6 MARF1 EDEM3 VSTM1 CARMIL3 CELSR2 CNTN1 PDE3A GRK2
ACTL8 STK39 CAMK1G KLK10 RSBN1 SPECC1L TDRD5 EPRS1 SPTBN2 MUC3A SIRT7 CTH PRPH MYOM1 NUP160 LRRIQ1 TRUB1 MCUR1 PTPRC WASH3P SCN9A SULT1C4 NGF TSNARE1 COPG1
MACF1 PTPN21 HADH SEC24A LAS1L FLG KLHL4 ANLN CCDC116 EHMT1 STON1-GTF2A1L SS18L1 TRIM16 ZNF99 CABP7 ZIK1 KRTAP13-1 ZFHX4 SCN4B CDH11 FLVCR1 OFCC1 PRKN NLRP4 CSPG4
DMD KLHL32 PADI2 GPC2 SLC39A13 DRC2 BRWD1 ZIM2 SPNS2 RNF34 NR3C1 ZNF213
